Organism: Mus musculus
Source: Mouse Genome Informatics, Mammalian Phenotype annotations of single-gene genotypes

Genes whose perturbation gives this phenotype (39):
- Phox2b (paired-like homeobox 2b): Phox2b<tm2Jbr>/Phox2b<+> PMID:18198276
- Nalcn (sodium leak channel, non-selective): Nalcn<tm1.1Dren>/Nalcn<tm1.1Dren> PMID:17448995
- Chrng (cholinergic receptor, nicotinic, gamma polypeptide): Chrng<tm1Mtak>/Chrng<tm1Mtak> PMID:12101101
- Fgfr3 (fibroblast growth factor receptor 3): Fgfr3<tm3Cxd>/Fgfr3<tm3Cxd> PMID:10587515; Fgfr3<tm5Cxd>/Fgfr3<tm5Cxd> PMID:11181569
- Mafb (MAF bZIP transcription factor B): Mafb<tm1Mhs>/Mafb<tm1Mhs> PMID:14513037
- Fzd3 (frizzled class receptor 3): Fzd3<tm1Nat>/Fzd3<tm1Nat> PMID:12351730
- Mecp2 (methyl CpG binding protein 2): Mecp2<tm1.1Jae>/Mecp2<+> PMID:22302819; Mecp2<tm1.1Bird>/Y PMID:11242117; Mecp2<tm1.1Bird>/Mecp2<tm1.1Bird> PMID:11242117; 7 more
- Robo3 (roundabout guidance receptor 3): Robo3<tm1Matl>/Robo3<tm1Matl> PMID:20680010
- Ppme1 (protein phosphatase methylesterase 1): Ppme1<tm1Crv>/Ppme1<tm1Crv> PMID:18596935
- Mir199a-2 (microRNA 199a-2): Mir199a-2<tm1Kinn>/Mir199a-2<tm1Kinn> PMID:26344767
- Mcm2 (minichromosome maintenance complex component 2): Mcm2<tm1(cre/ERT2)Scpr>/Mcm2<tm1(cre/ERT2)Scpr> PMID:17717065
- Kat2a (K(lysine) acetyltransferase 2A): Kat2a<tm3Roth>/Kat2a<tm3Roth> PMID:18330926; Kat2a<tm1Roth>/Kat2a<tm3Roth> PMID:18330926; Kat2a<tm3Roth>/Kat2a<tm3.1Roth> PMID:18330926
- Msx1 (msh homeobox 1): Msx1<tm1Rilm>/Msx1<tm1Rilm> PMID:7914451
- Fscn1 (fascin actin-bundling protein 1): Fscn1<Gt(OST124903)Lex>/Fscn1<Gt(OST124903)Lex> PMID:19343791
- Atp7a (ATPase, copper transporting, alpha polypeptide): Atp7a<Mo-blo>/Y PMID:937819
- Cpeb2 (cytoplasmic polyadenylation element binding protein 2): Cpeb2<tm1.2Yshu>/Cpeb2<tm1.2Yshu> PMID:27810937
- Slc6a9 (solute carrier family 6 (neurotransmitter transporter, glycine), member 9): Slc6a9<tm1Betz>/Slc6a9<tm1Betz> PMID:14622582
- Ky (kyphoscoliosis peptidase): Ky<ky>/Ky<ky> PMID:4123573
- Gsc (goosecoid homeobox): Gsc<tm1Bhr>/Gsc<tm1Bhr> PMID:7555726
- Itpa (inosine triphosphatase (nucleoside triphosphate pyrophosphatase)): Itpa<tm1Skmi>/Itpa<tm1Skmi> PMID:19498443
- Gja1 (gap junction protein, alpha 1): Gja1<tm1Kdr>/Gja1<tm1Kdr> PMID:7892609
- Muc5b (mucin 5, subtype B, tracheobronchial): Muc5b<tm1.2Evns>/Muc5b<tm1.2Evns> PMID:24317696
- Ndufs4 (NADH:ubiquinone oxidoreductase core subunit S4): Ndufs4<tm1.1Rpa>/Ndufs4<tm1.1Rpa> PMID:20534480; Ndufs4<tm1.1Rpa>/Ndufs4<tm1.1Rpa> PMID:22653057
- Slc27a4 (solute carrier family 27 (fatty acid transporter), member 4): Slc27a4<tm1.1Wsr>/Slc27a4<tm1.1Wsr> PMID:12821645
- Eps15l1 (EGFR pathway substrate 15-like 1): Eps15l1<tm1.1Noff>/Eps15l1<tm1.1Noff> PMID:30692166
- Nos1 (nitric oxide synthase 1, neuronal): Nos1<tm1Plh>/Nos1<tm1Plh> PMID:9679181
- Ttl (tubulin tyrosine ligase): Ttl<tm1Wehl>/Ttl<tm1Wehl> PMID:15899979
- Dhcr7 (7-dehydrocholesterol reductase): Dhcr7<tm1Gst>/Dhcr7<tm1Gst> PMID:15005800
- Olig2 (oligodendrocyte transcription factor 2): Olig2<tm1Rth>/Olig2<tm1Rth> PMID:11955448
- Grin1 (glutamate receptor, ionotropic, NMDA1 (zeta 1)): Grin1<tm1.1Phs>/Grin1<tm1.1Phs> PMID:10729336; Grin1<tm1Cur>/Grin1<tm1.1Phs> PMID:10729336
- Frrs1l (ferric-chelate reductase 1 like): Frrs1l<tm1b(EUCOMM)Hmgu>/Frrs1l<tm1b(EUCOMM)Hmgu> PMID:30692144
- Dscam (DS cell adhesion molecule): Dscam<tm1.1Kzy>/Dscam<tm1.1Kzy> PMID:19261893; Dscam<tm1.1Kzy>/Dscam<+> PMID:19261893
- Ptges3 (prostaglandin E synthase 3): Ptges3<Gt(RST271)Byg>/Ptges3<Gt(RST271)Byg> PMID:17000766; Ptges3<Gt(W069F07)Wrst>/Ptges3<Gt(W069F07)Wrst> PMID:17000766
- Foxp3 (forkhead box P3): Foxp3<sf>/Y PMID:2320565
- Tlx3 (T cell leukemia, homeobox 3): Tlx3<tm1Sjk>/Tlx3<tm1Sjk> PMID:10700185
- Fbln1 (fibulin 1): Fbln1<tm1Tmpl>/Fbln1<tm1Tmpl> PMID:11564885
- Ntrk2 (neurotrophic tyrosine kinase, receptor, type 2): Ntrk2<tm1Rohr>/Ntrk2<tm1Rohr> PMID:10516311
- Kif5a (kinesin family member 5A): Kif5a<tm1Gsn>/Kif5a<tm1Gsn> PMID:12682084
- Fstl1 (follistatin-like 1): Fstl1<tm1.1Ning>/Fstl1<tm1.1Ning> PMID:21482757

Further genes annotated to more specific terms (267):
Drd2, Tcf21, Cyp1a2, Csnk1g2, Nosip, Six1, Fkbp8, Sim2, Stk40, Sfn, Syt17, Sox11, Phpt1, Tshz3, Dpp4, Wfdc2, Prdm16, Col5a2, Gad1, Ndn, Hmox2, Taar6, Rapsn, Sgca, Phf14,
Ola1, Bpnt2, Mapk6, Scg5, Atoh1, Kcnj2, Rxfp2, Cyth4, Dmrt2, Inppl1, Itga9, Kl, Neu1, Arid4a, Igf2r, Aldoc, Pip4p1, Irx1, Trps1, Parp12, Tph2, Fgfr2, Prrx1, Eef2kmt, Sftpb,
Gpr4, Slit3, Ptpn6, Efemp2, Col2a1, Mn1, Agl, Pex5, Scn1a, Scn10a, Abca1, Thrb, Smpd1, Foxp2, Tcof1, Acan, Tgfb3, Hoxb4, Tpp1, Cyp26b1, Nucks1, Cpeb4, Elk3, Matr3, Nemf,
Fkbp1a, Rcn3, Ilf3, Sp7, Eh, Dlg1, Ror1, Fbn1, Plagl1, Sox2, Crb3, Tbx18, Lmna, Ltbp4, Fbxw8, Chd2, Git1, Chst11, Nkx3-2, Ascl1, Hif1an, Rb1, Tubb2b, Kifbp, Ror2,
Jak1, Ackr3, Ighmbp2, Dcc, Sulf2, Flnb, Sepsecs, Muc4, Kcnj3, Lactb2, Hcrt, Gorab, Thpo, Egr2, Pax9, Adam17, Fendrr, Plaa, Klf7, Fgfrl1, Cdk5, bd, Smpd3, Nedd4l, Lamc2,
Dlx5, Pnck, Spag17, Gphn, Mycn, Asap1, Nos3, Sox9, Ndst1, Nfib, Alpl, Fgf9, Mir34a, Chrnb2, Hey2, Pfn4, Prox1, Dvl3, Mtm1, Egfr, Foxg1, Jag2, Sox6, Foxf1, Slc5a3,
Zscan10, Prop1, Npas3, Timp3, Myf6, Dach1, Tacr1, Vegfa, Dbt, Mdfic, Zfhx4, Ldb3, Dlx2, Nudt19, Pitx3, Unc80, Dgkd, Nmf31, Tnrc6c, Ace2, Eng, Decr2, Mpig6b, Dbnl, Disp1,
Parl, E2f3, Scn8a, Pds5a, Lpcat1, Tshz1, Scn2a, Hck, Tnni3, Nr3c1, Aktip, Aldh1a3, Dnm1l, Epc2, Foxd1, Gnas, Crhr1, Ryr1, Sgcd, Mycbp2, Tgfb2, Dsg3, Cebpa, Unc13a, Cdkn1c,
Tbx22, Gyg1, Pkd1, Sox5, Pax3, Or51e2, Derl2, Adgrf5, Zswim8, Pds5b, Scnn1a, Pex13, Tmem38b, Kcnn3, Adk, Bdnf, Scn4a, Gsx2, nmf65, Ednrb, Mdfi, Grem1, Cul7, Thim, Nrxn1,
Dnah5, Bach2, Hspa5, Arl6, Phox2a, Col4a1, Arap1, Col1a1, Abca3, kkt, Tph1, Bsg, Sirt1, Zfand5, Hoxb2, Mmut, Kcna2, Mcrip1, Slc38a2, Man1a2, Nabp2, Tcf15, Cc2d1a, Hoxa5, Scube3,
Gli3, Epas1, Gt(ROSA)26Sor, Suco, Adamtsl2, Alk, Tubb3, Pex10, Zeb1, Sting1, Glra1, Srrm4, Clec1b, Kdm6a, Braf, Lmod2, Lama2

Phenotype: abnormal breathing pattern
irregular or atypical breathing pattern, or absence of breathing
Identifier: MP:0001951
Synonyms: irregular breathing
Parent terms: is a abnormal respiratory function
Child terms with annotated genes: respiratory distress (208); hypopnea (3); apnea (27); abnormal pulmonary respiratory rate (73); hyperpnea (1)
